Larsen syndrome
Homo sapiens, Orphanet rare diseases and associated genes

An orofacial clefting syndrome characterized by congenital dislocation of large joints, foot deformities, cervical spine dysplasia, scoliosis, spatula-shaped distal phalanges and distinctive craniofacial abnormalities, including cleft palate.

Identifier: ORPHA:503
Parent terms: is a Primary bone dysplasia with multiple joint dislocations; is a Rare developmental defect with connective tissue involvement; is a Orofacial clefting syndrome; is a Filamin-related bone disorder

Associated genes (1):
- FLNB (filamin B): disease-causing germline mutation(s)
